Organism: Homo sapiens
Source: miEAA, GO Annotations indirect mature

microRNAs (22):
- hsa-miR-106a-3p
- hsa-miR-122-5p
- hsa-miR-124-3p
- hsa-miR-1307-3p
- hsa-miR-130a-3p
- hsa-miR-130b-3p
- hsa-miR-301a-3p
- hsa-miR-301b-3p
- hsa-miR-3135b
- hsa-miR-3652
- hsa-miR-3666
- hsa-miR-4295
- hsa-miR-4423-5p
- hsa-miR-4430
- hsa-miR-454-3p
- hsa-miR-4634
- hsa-miR-4638-5p
- hsa-miR-504-3p
- hsa-miR-6501-5p
- hsa-miR-652-3p
- hsa-miR-6812-3p
- hsa-miR-744-3p

microRNA set: negative regulation of smoothened signaling pathway involved in dorsal/ventral neural tube patterning (GO:1901621)
